Organism: Homo sapiens
Source: Harmonizome dataset HMDB Metabolites of Enzymes
Set type: metabolite
Association: protein-metabolite associations by manual literature curation
Measurement: association by literature curation

Genes (34):
- APOA1 (apolipoprotein A1)
- APOA4 (apolipoprotein A4)
- APOA5 (apolipoprotein A5)
- APOB (apolipoprotein B)
- APOC3 (apolipoprotein C3)
- APOE (apolipoprotein E)
- CD36 (CD36 molecule (CD36 blood group))
- CEL (carboxyl ester lipase)
- CES1 (carboxylesterase 1)
- CETP (cholesteryl ester transfer protein)
- CPT1A (carnitine palmitoyltransferase 1A)
- CPT1B (carnitine palmitoyltransferase 1B)
- CPT2 (carnitine palmitoyltransferase 2)
- DGAT1 (diacylglycerol O-acyltransferase 1)
- DGAT2 (diacylglycerol O-acyltransferase 2)
- LIPA (lipase A, lysosomal acid type)
- LIPC (lipase C, hepatic type)
- LIPE (lipase E, hormone sensitive type)
- LIPF (lipase F, gastric type)
- LIPG (lipase G, endothelial type)
- LPL (lipoprotein lipase)
- MGLL (monoglyceride lipase)
- MOGAT1 (monoacylglycerol O-acyltransferase 1)
- MOGAT2 (monoacylglycerol O-acyltransferase 2)
- MOGAT3 (monoacylglycerol O-acyltransferase 3)
- MTTP (microsomal triglyceride transfer protein)
- P4HB (prolyl 4-hydroxylase subunit beta)
- PLB1 (phospholipase B1)
- PNLIP (pancreatic lipase)
- PNLIPRP1 (pancreatic lipase related protein 1)
- PNLIPRP2 (pancreatic lipase related protein 2 (gene/pseudogene))
- PNPLA3 (patatin like domain 3, 1-acylglycerol-3-phosphate O-acyltransferase)
- PNPLA4 (patatin like domain 4, phospholipase and triacylglycerol lipase)
- SLC27A1 (solute carrier family 27 member 1)

Set: TG(16:1(9Z)/20:5(5Z,8Z,11Z,14Z,17Z)/20:2n6)
Link: http://www.hmdb.ca/metabolites/HMDB48994
